# CLIC3

Organism: Homo sapiens
Source: miEAA, miRTarBase mature

microRNAs (2):
- hsa-miR-124-3p
- hsa-miR-335-5p
